TLX2
Homo sapiens, Harmonizome dataset Pathway Commons Protein-Protein Interactions

T-cell leukemia homeobox 2. This gene is a member of an orphan homeobox-containing transcription factor family. Studies of the mouse ortholog have shown that the encoded protein is crucial for the development of the enteric nervous system; in humans, loss-of-function may play a role in tumorigenesis of gastrointestinal stromal tumors. [provided by RefSeq, May 2010] (NCBI Entrez Gene Database, 3196)

Link: http://www.ncbi.nlm.nih.gov/gene/3196
Set type: interacting protein
Association: protein-protein associations from low-throughput or high-throughput protein-protein interaction data
Measurement: association by data aggregation

Genes (9):
IRF6, IRF9, YWHAH, POU2F1, ZNF502, MCM4, MEIS1, TLE1, GTF2A1L
